# klf10

Organism: Homo sapiens
Source: Harmonizome dataset GeneRIF Biological Term Annotations
Set type: biological term
Association: gene-biological term associations from literature-supported statements describing functions of genes
Measurement: association by literature curation

Kruppel-like factor 10. This gene encodes a member of a family of proteins that feature C2H2-type zinc finger domains. The encoded protein is a transcriptional repressor that acts as an effector of transforming growth factor beta signaling. Activity of this protein may inhibit the growth of cancers, particularly pancreatic cancer. Alternative splicing results in multiple transcript variants. [provided by RefSeq, Jun 2013] (NCBI Entrez Gene Database, 7071)

Genes (10):
PIN1, LSAMP, TMBIM6, KAT2B, VHL, FGFR1, KLF10, HES1, FOXP3, CTAG2
